# Fragile X Syndrome

Organism: Homo sapiens
Source: miEAA, MNDR precursor

microRNAs (12):
hsa-mir-1184-1 hsa-mir-124-2 hsa-mir-124-3 hsa-mir-151a hsa-mir-1972-1 hsa-mir-203a hsa-mir-371a hsa-mir-451a hsa-mir-486-1 hsa-mir-509-1 hsa-mir-663a hsa-mir-664a
